blood coagulation, fibrin clot formation
Danio rerio, Gene Ontology annotations

A protein activation cascade that contributes to blood coagulation and consists of the cascade of enzymatic reactions initiated by physical damage to the wall of a blood vessel, leading to the formation of a formation of a fibrin clot at the site of the injury. The process also includes numerous positive and negative regulatory events.

Identifier: GO:0072378
Parent terms: is a protein activation cascade; part of blood coagulation
Child terms with annotated genes: blood coagulation, common pathway (1)
Aspect: biological process
Evidence codes: IBA biological aspect of ancestor; IGI genetic interaction; IMP mutant phenotype

Genes annotated directly (4):
- f13a1a.1 (coagulation factor XIII A chain a, tandem duplicate 1): involved in, IBA
- f13a1a.2 (coagulation factor XIII A chain a, tandem duplicate 2): involved in, IBA
- fga (fibrinogen alpha chain): acts upstream of or within, IGI with ZFIN:ZDB-MRPHLNO-140115-3, ZFIN:ZDB-MRPHLNO-140115-4, ZFIN:ZDB-MRPHLNO-140115-5 PMID:24098662; IMP PMID:30663848; IMP PMID:33166405; IMP PMID:33440782
- hpn (hepsin): acts upstream of or within, IMP PMID:23954211
